microRNA set: RP11-416O18.1
Species: Homo sapiens
Database: miEAA, NPInter mature

microRNAs (3):
hsa-miR-154-3p, hsa-miR-370-3p, hsa-miR-615-3p
